Organism: Saccharomyces cerevisiae S288C
Source: Saccharomyces Genome Database phenotype annotations

Genes whose perturbation gives this phenotype (1):
- ATF1 (alcohol O-acetyltransferase): overexpression, classical genetics, L-methionine as sole nitrogen source PMID:18597084

Phenotype: chemical compound excretion: increased (3-(methylthio)propionate)
Parent terms: is a chemical compound excretion: increased
